# cellular response to acid chemical (GO:0071229)

Organism: Caenorhabditis elegans
Source: WormEnrichr library Coexpression Predicted GO Biological Process 2018
Set type: genes predicted for the term from their co-expression with genes already linked to it

Genes (171):
mvb-12, pigv-1, mdt-4, F56F11.4, spr-2, pbs-7, ykt-6, mdt-8, imp-1, cdc-25.1, skr-2, ppfr-1, sur-6, mig-32, dhfr-1, cec-10, pcn-1, E02H4.6, vps-29, capg-2, T19H12.2, syp-3, pmlr-1, smg-9, cyb-2.2,
mek-1, lab-1, ubc-9, pos-1, cyb-1, C17G10.1, bath-42, gtf-2H4, F44E2.6, taf-10, prp-18, tsp-12, nfyc-1, rnr-2, rnf-5, gpd-1, agt-1, lag-1, C55B6.1, F13H10.3, ari-1.2, zipt-2.4, trx-4, cfap-20, cpna-3,
rnf-126, tbp-1, C05C10.2, ksr-2, ape-1, arv-1, chaf-1, isy-1, lin-52, Y116A8C.20, evl-18, Y49F6B.9, prps-1, Y57G11C.33, air-1, cpsf-4, fndc-1, inx-22, mals-1, lsm-4, ccdc-55, chaf-2, pap-1, ubc-18, R02D3.8,
daf-18, mutd-1, mrg-1, syx-4, snpc-1.2, cyy-1, ubc-7, vps-26, csc-1, bath-41, akt-1, cfp-1, rpn-7, ccf-1, pal-1, ZK973.9, tbg-1, npp-22, dhhc-3, ran-1, F52B5.2, gld-3, usp28, npp-18, let-49,
let-70, mig-5, ubc-14, cyb-2.1, com-1, F35H10.5, rpt-4, ulp-1, dsbn-1, mxl-2, patr-1, otub-1, hda-10, pdr-1, mes-1, dlc-1, tdpt-1, cdk-1, meg-3, nasp-2, rnp-1, dcap-2, ctf-4, crn-1, rnh-2,
usp-46, T09F3.5, pen-2, sds-22, fem-3, ensa-1, mog-2, npp-19, aos-1, rpb-9, snpn-1, pbs-2, leo-1, C01B4.6, oma-1, rfc-3, smg-4, rpa-2, H35B03.2, pie-1, ZK632.12, dvc-1, B0336.13, ari-1.4, ssup-72,
F44B9.8, pgm-3, taf-6.1, mei-1, blos-4, ztf-8, lin-37, mel-26, eri-1, ufd-1, frh-1, nyn-2, mex-6, mcm-10, chn-1, aap-1, mxl-1, memb-1, popl-4, rad-23, fem-2
